GO term: phosphatidylinositol binding
Species: Drosophila melanogaster
Database: Gene Ontology annotations
Description: Binding to an inositol-containing glycerophospholipid, i.e. phosphatidylinositol (PtdIns) and its phosphorylated derivatives.
Identifier: GO:0035091
Synonyms: phosphoinositide binding
Parent terms: is a anion binding
Aspect: molecular function
Evidence codes: IBA biological aspect of ancestor; IDA direct assay; IEA electronic annotation; IMP mutant phenotype; ISM sequence model; ISS sequence or structural similarity

Genes annotated directly (17):
- Ttd14 (TRPL translocation defect 14): enables, IDA PMID:26509977; IBA
- snz (snazarus): enables, IEA; IBA
- baz (bazooka): enables, IDA PMID:20303268; IBA
- Gprk1 (G protein-coupled receptor kinase 1): enables, IDA PMID:15289614
- hob (hobbit): enables, IMP PMID:34415038
- SH3PX1 (SH3 and PX domain containing 1): enables, IEA; IBA
- Itpr (Inositol 1,4,5,-trisphosphate receptor): enables, IBA
- ninaC (neither inactivation nor afterpotential C): enables, IDA PMID:15233920
- rdgBbeta (rdgBbeta): enables, IBA; IEA
- melt (melted): enables, IDA PMID:16054033
- rdgB (retinal degeneration B): enables, IDA PMID:22822086; IDA PMID:26203165; IBA
- Snx1 (Sorting nexin 1): enables, IEA; IBA
- vib (vibrator): enables, IBA
- rush (rush hour): enables, IDA PMID:22160599; IBA
- Snx16 (Sorting nexin 16): enables, IEA; IBA; ISM PMID:21464232
- Snx17 (Sorting nexin 17): enables, IEA; ISS
- Esyt2 (Extended synaptotagmin-like protein 2): enables, IBA

Genes annotated directly: enables, IEA (15):
Snx27 Hrs Stam Klp98A Pi3K68D CG7156 Snx21 CG5439 Snx6 Snx3 CG11807 CG8726 Pld CG3529 Gga
